oxidoreductase activity acting on CH-OH group of donors
Mus musculus, miEAA, miRPathDB GO Molecular function mature

microRNAs (1):
mmu-miR-3062-5p
